Organism: Homo sapiens
Source: Enrichr library Rummagene transcription factors
Set type: gene sets mined from supplementary tables of open-access papers
Resource: https://rummagene.com/

Genes (154):
ABAT, ABCC5, ABHD4, ACVR1B, ADA, ANKRA2, APAF1, APP, ATF3, BAIAP2, BAK1, BAX, BLCAP, BMP2, BTG1, BTG2, CASP1, CCND2, CCND3, CCNG1, CCNK, CD81, CD82, CDKN1A, CDKN2A,
CDKN2B, CEBPA, CGRRF1, CLCA2, CTSD, DCXR, DDB2, DDIT3, DDIT4, DGKA, DNTTIP2, EI24, ELP1, EPHA2, EPHX1, EPS8L2, ERCC5, FAS, FBXW7, FDXR, FOS, FUCA1, GADD45A, GLS2, GM2A,
GPX2, H1-2, H2AJ, HBEGF, HDAC3, HEXIM1, HINT1, HMOX1, HRAS, HSPA4L, IER3, IER5, IFI30, INHBB, IRAG2, IRAK1, ITGB4, JUN, KIF13B, KLF4, LIF, MAPKAPK3, MDM2, MKNK2, MXD1,
MXD4, NDRG1, NINJ1, NOL8, NOTCH1, NUPR1, OSGIN1, PCNA, PDGFA, PERP, PLK2, PLK3, PLXNB2, PMM1, POLH, POM121, POM121B, POM121C, PPM1D, PPP1R15A, PRKAB1, PTPRE, RAB40C, RACK1, RAD51C,
RAD9A, RALGDS, RAP2B, RB1, RCHY1, RETSAT, RHBDF2, RPL18, RPL36, RPS12, RPS27L, RXRA, S100A10, SAT1, SDC1, SEC61A1, SERPINB5, SERTAD3, SESN1, SFN, SLC19A2, SLC35D1, SLC3A2, SLC7A11, SOCS1,
SP1, SPHK1, ST14, STEAP3, STOM, TAP1, TAX1BP3, TCN2, TGFA, TM4SF1, TM7SF3, TNFSF9, TOB1, TPD52L1, TPRKB, TRAF4, TRAFD1, TRIAP1, TRIB3, TSC22D1, TSPYL2, TXNIP, UPP1, VAMP8, VDR,
WWP1, XPC, ZFP36L1, ZMAT3

Set: PMC6042247-NIHMS966841-supplement-Sup Table 2.xlsx-HALLMARK P53 PATHWAY xls-PROBE TP53
Study: PMC6042247
